Organism: Rattus norvegicus
Source: Alliance of Genome Resources disease annotations
Evidence codes: IEA electronic annotation

Associated genes (1):
- P3h1 (prolyl 3-hydroxylase 1): implicated via orthology, IEA based on P3H1 (Hsa), P3h1 (Mmu)

Disease: osteogenesis imperfecta type 8
An osteogenesis imperfecta that has material basis in mutation in the P3H1 gene on chromosome 1p34.2.
Identifier: DOID:0110336
Synonyms: OI8; OI, TYPE VIII; osteogenesis imperfecta type VIII; P3H1-RELATED CONDITION
Parent terms: is a autosomal recessive disease; is a osteogenesis imperfecta
